Organism: Homo sapiens
Source: Human Phenotype Ontology gene annotations

Genes with this phenotype in their diseases (4):
- TNNT2 (troponin T2, cardiac type): cardiomyopathy, familial restrictive, 3 (OMIM:612422, 1/1)
- PRKAG2 (protein kinase AMP-activated non-catalytic subunit gamma 2): lethal congenital glycogen storage disease of heart (OMIM:261740, 1/5)
- DST (dystonin): lethal congenital contracture syndrome 12 (OMIM:621511, 1/1)
- PLXND1 (plexin D1): congenital heart defects, multiple types, 9 (OMIM:620294, 1/4)

Phenotype: Left axis deviation
A kind of abnormal ventricular axis in the EKG whereby the QRS axis falls between -30 degrees and -90 degrees.
Identifier: HP:0033568
Synonyms: Electrical left axis deviation
Parent terms: is a Abnormal ventricular axis
